# MP_ABNORMAL_NEUROHYPOPHYSIS_MORPHOLOGY

Organism: Mus musculus
Source: MSigDB 2026.2.Mm, Mammalian Phenotype Ontology

any structural anomaly of the posterior part of the pituitary gland that secretes hormones involved in blood pressure regulation such as oxytocin and antidiuretic hormone

Members (18):
- Fgf10 (fibroblast growth factor 10)
- Arnt2 (aryl hydrocarbon receptor nuclear translocator 2)
- Nkx2-1 (NK2 homeobox 1)
- Pou3f2 (POU domain, class 3, transcription factor 2)
- Smg9 (SMG9 nonsense mediated mRNA decay factor)
- Psph (phosphoserine phosphatase)
- Wdr11 (WD repeat domain 11)
- Chtop (chromatin target of PRMT1)
- Nog (noggin)
- Smpd3 (sphingomyelin phosphodiesterase 3, neutral)
- Sox3 (SRY (sex determining region Y)-box 3)
- Hesx1 (homeobox gene expressed in ES cells)
- Otp (orthopedia homeobox)
- Tcf7l2 (transcription factor 7 like 2, T cell specific, HMG box)
- Sim1 (single-minded family bHLH transcription factor 1)
- Chd7 (chromodomain helicase DNA binding protein 7)
- Prop1 (paired like homeodomain factor 1)
- B9d2 (B9 protein domain 2)

Exact source: MP:0004164
